Organism: Rattus norvegicus
Source: Rat Genome Database disease ontology annotations
Evidence codes: ISO sequence orthology

Genes annotated directly (1):
- Cpap (centrosome assembly and centriole elongation protein): ISO from OMIM; ISO from ClinVar PMID:15793586; ISO PMID:20522431; 1 more

Disease: Seckel syndrome 4
A Seckel syndrome that has material basis in homozygous mutation in the CENPJ gene on chromosome 13q12.
Identifier: DOID:0070010
Synonyms: SCKL4
Parent terms: is a Seckel syndrome; is a intellectual disability; is a microcephaly; is a Fetal Growth Retardation; is a Dwarfism
